Organism: Saccharomyces cerevisiae
Source: ChIP-Atlas target genes
Method: ChIP-seq peaks within 1 kb of the transcription start site, averaged over public experiments; at most 1,000 genes are listed

Genes ranked by mean peak score (1000):
YPL068C, RGL1, GIC2, ALD6, DMO1, JHD2, ATP2, ACO2, ACO1, TMA46, ECM3, RPS9A, MOT1, YOR342C, NAB2, GPG1, YOR268C, PAC1, HRK1, YGR050C, FMP48, YGR067C, ERG25, RFC3, PCL1,
PDR5, YKL063C, MSN4, SDS23, OLE1, DIP5, SAC7, RVS167, GRH1, EMI2, YER137C, SLM4, ECM33, TIM13, RNR4, PGA2, LSM7, ALF1, MUP1, RGS2, SNF11, IPT1, KNS1, COX19, YCR024C-B,
SLM5, PMP1, PUT7, YLR278C, TSC13, NOP1, YNL208W, RIO2, TPO2, CBF2, RPL15B, STP4, SIT4, PPX1, YDR246W-A, VHS1, TRS23, IDH2, BAG7, MRPL39, POP6, NAG1, IMO32, GSC2, AHA1,
ADR1, PAR32, DLD1, RPS22A, RPL39, SOL4, MGA1, CPP1, MNN2, PMR1, CUP2, PMP2, GTT3, SHM2, SHM1, REX2, FRS1, VMA6, RPL6B, ICY1, CMC4, GAG1, YLR406C-A, RPL31B, LAF1,
SYC1, GAC1, GND1, MIM2, ICT1, ERG27, HIS4, HHT2, HHF2, RIM8, YLR415C, VPS36, PUN1, USV1, EXG1, SOR2, SOR1, PHO8, KRE2, CWC21, GIS1, YMR001C-A, MIX17, CDC5, AIM34,
YDL022C-A, GPD1, DIA3, TPS2, TPS1, CUP9, RPL32, ROX3, YNL277W-A, MET2, ZAP1, TIM54, KTI12, HAP4, YLR297W, ATP14, RIM15, HAC1, GID8, GAT2, AGX1, SRX1, MDH2, MDH1, CYT2,
ATP1, YET3, BDF2, YOR302W, RAX1, CPA1, TUP1, MSB2, AFT1, MIG1, ZEO1, SHR5, MDY2, YDR524C-B, SNA2, RBA50, AGE1, YJL028W, YJL027C, VPS53, RNR2, RPB7, PDR15, MRP20, SLA2,
VHR1, SPT8, RGI2, ERG3, PHO84, GTR1, HST2, UFO1, RPM2, KCC4, AGP1, MCM1, ARG80, ARA2, BMH1, ERG1, YIL108W, SEC24, RPA14, HOM2, CPR1, RPS9B, RPL21A, YEH1, PUF3,
YMR265C, RSN1, SLS1, RRN5, PUT1, VMA7, MTL1, FUS3, ACH1, YGR161W-C, RTS3, NRM1, SRP40, PTR2, YHL026C, SNF6, RIM4, FPT1, PRY2, YOR161C-C, PNS1, YKL096C-B, CWP2, RIT1, RAS2,
PHO23, YKE4, ATG45, BDF1, TRM5, RRP4, PCL5, MAM3, GPD2, YPR063C, ROX1, WWM1, CDC4, AUA1, PHM7, ADH1, HSP42, GAL1, GAL10, SEG1, YNL095C, APP1, YNR014W, SMM1, PHO91,
IRC24, HYR1, VPS60, SLD5, RIB3, PAC11, STL1, YCH1, PCT1, ADE3, SSK1, SEC61, NSE1, CSR1, MDJ1, GNA1, SOD1, ADO1, RET2, PRE4, SCT1, RRN6, FMT1, TIM9, TAF8,
NDE1, DAT1, CTK3, GTA1, IES6, GLY1, IML3, AIM3, HOR7, GTO3, SMT3, SDH7, GNP1, PTH1, GPI16, ERG9, NRT1, YPT11, BXI1, ADY2, URN1, SUE1, YML133C, YHR218W, YHL049C,
YER189W, YBL111C, YDR476C, JIP4, DIG1, CAM1, TCP1, CCT6, SDH1, AVT3, YKL183C-A, LOT5, FAS1, UME6, MSS4, TMA10, NMA1, YHR007C-A, SOD2, ERG11, YPR202W, YFL064C, NDL1, HAP1, FET3,
BUB2, AAC1, MRPL8, LAS21, DLS1, COA3, SMX3, SEC23, DPM1, PIL1, YBL029W, YBL029C-A, PET9, AAC3, SIS1, LST8, ASI3, HSP12, HPA2, AQY1, RPS26B, FCP1, DSK2, COM2, BUL1,
UTP22, REC8, HAA1, RPP1A, RPL13A, PTC2, DOT6, YRF1-8, YRF1-7, YRF1-6, YRF1-5, YRF1-3, YRF1-2, YRF1-1, YNR077C, TEM1, RPS1B, UPS1, SPO20, SOK2, SWI1, IRC15, RTT105, TOP3, THI7,
EST1, UGP1, AIM26, MNN9, RPS6B, RPS6A, OPI1, AIM17, SUR1, LCL1, SFP1, GDB1, DUS3, PYC1, PUS2, MRH4, YOR032W-A, HMS1, YML6, RPS17A, HMX1, ENT2, PDR16, ELA1, YPR148C,
NCE102, GSR1, LCB1, MRPL15, TAH11, SSC1, SYN8, DEP1, CYS3, ERG5, SDS24, MET8, YER034W, EDC2, YPR137C-A, YNL054W-B, YNL054W-A, YJR028W, YAR010C, SRB2, POR1, NCP1, AMF1, TRP5, PGD1,
YLR462W, YEL075C, RIB1, HEK2, CPR4, ATG15, HIS3, DED1, PTP3, YJL043W, MHP1, GYP6, YAH1, RPL36B, SOH1, SCS3, MET13, CWC23, PUP2, ENO2, ENO1, ZWF1, NAR1, SPG4, ILV2,
CLN1, GTS1, ATG1, YCK1, SPL2, ARO9, CYC3, CLN3, YJL052C-A, TDH1, EFT2, EFT1, ATO3, YJR115W, TDA4, RSM7, ORM2, DIC1, GAT1, FRS2, TLD1, NAT4, MOT3, PTC6, PAT1,
YFR018C, IGD1, FAB1, VID22, STP3, XRN1, ROK1, NUP49, YND1, PMI40, FMP52, CYB5, YPS3, YPS1, SUT1, YHR033W, MIR1, BNA2, ECM21, VRP1, RPP0, TPO3, TDA6, YFL068W, YER190C-B,
ALD4, PSA1, CYT1, SFL1, RUP1, YTA7, YML083C, YML082W, HUA1, FOL2, JEN1, CLN2, BBP1, YME2, UBP15, ADH2, YBR242W, VVS1, THI2, YIL046W-A, SYG1, MET30, YIR016W, RPR2, MET28,
TOS3, VMA4, MRS2, MIP1, FMP45, FAS2, HEM1, COX20, PTA1, ERV46, CDC24, NSR1, MTR3, MAE1, IXR1, HOG1, CCW12, AHP1, ORM1, ACB1, MET4, LEU4, FRE5, FIT3, FIT2,
YJR146W, HMS2, BAT2, PDR12, LLP1, NNF1, TIS11, RKM5, NOC4, NHA1, ASN2, ASN1, YER152C, UBP3, PET122, OXA1, YIH1, TAH1, PWP2, WSC4, OCA5, CIS3, VMA13, SPO24, YML100W-A,
TSL1, CUE4, GDH3, BDH2, PTI1, CHO2, RPS30B, LAS17, YKR041W, UTH1, YBL044W, HBT1, ECM13, COR1, PEX25, CAR1, UBP5, LSM5, FTR1, YPR158C-C, YPL257W-B, YPL257W-A, YOL103W-B, YOL103W-A, YML040W,
YML039W, YLR256W-A, YLR227W-A, YLR159C-A, YLR157C-C, YLR157C-B, YLR157C-A, YLR156C-A, YLR154C-H, YJR027W, YJR026W, YGR038C-A, YGR027W-A, YER138C, YER137C-A, YDR365W-A, YDR261C-D, YDR261C-C, NPL3, MSN5, ILV5, ATG33, YMR181C, RGM1, YLR162W,
YLR161W, YLR159W, YLR156W, RRT15, BDH1, TIM23, ACC1, STE20, SHU1, MRP4, PTK1, MNN4, CYC1, ANB1, YOL166W-A, RSF2, SMU2, POT1, BNR1, CCT2, AXL2, YJL118W, RPE1, PHO86, AIT1,
INH1, IOC4, YBL071C-B, RPS8A, RPL4A, KTI11, AST1, UTR5, MTC7, HYP2, ANP1, PRB1, CIN8, RPL12A, GSY1, SKS1, RMI1, SNA3, INO1, DAS1, YOL038C-A, RPS15, RPP2A, PRE6, PAD1,
PPZ2, PPM1, TPO4, MOD5, MHF1, TRM13, GLN1, SUR2, MHR1, SWC5, PBP2, RAD16, CYC8, TES1, REC107, LSM8, YIP4, MDS3, EMP24, YHR214W, YHR213W-B, YHR213W-A, YAR066W, YAR064W, TNA1,
RAD2, MSN2, CCS1, WHI5, TGL5, OST3, LPX1, YLL066W-B, TSA1, YCL042W, PDI1, GLK1, RPS0B, FRE8, ADH3, PRE7, FUI1, RPL42B, RPL36A, PKP1, GVP36, CHS7, BAP2, RDS3, ASR1,
FUN30, CCR4, ATS1, VAR1, SPC25, ISC1, AFG3, MNN1, YGR146C-A, NAT2, ECL1, PMP3, TPO1, PEX2, OPT1, CBP1, CIT2, DAP1, TRR1, TRP4, RPL4B, PSF1, HLJ1, PAN1, SBH2,
SPO73, ACA1, YKL068W-A, XBP1, SGA1, TRP1, SOK1, ADG3, COA6, PYK2, PUT4, CIN1, OST4, PLB3, HTZ1, NYV1, ROT2, OM14, TYE7, VMA9, STP22, SGF29, ILV6, ILS1, MIT1,
GCN4, YOR186W, GSP2, SML1, NTE1, HUG1, CMP2, VMA3, MRPL4, LSM3, ECM30, DIF1, CAR2, RRD1, IMP2', GUT2, MEC1, HSL7, CKS1, MRS3, SNF5, SCJ1, GAS3, CLB5, APM3,
ILV3, ESS1, POG1, YFR035C, QCR6, PHO4, SOM1, PCM1, TRK2, NAP1, FMP46, RAD51, PUP3, DMC1, YDL144C, TIR3, PDR11, ERP2, COP1, CCT4, RPL24B, RPN10, NBL1, LSB6, GSH1,
AIM46, AIM18, TPC1, ASK10, PTK2, APS2, RPL19A, PMA2, EGD1, RAD23, RCF2, YIL055C, YIL054W, GPP1, DSF2, YOR192C-B, YOR192C-A, YGR161W-B, YFL002W-A, YDR210W-B, YCL019W, PEX27, DNF1, ISU1, GIP3,
SRB8, SWI3, KRE9, YLR177W, SRP54, HPC2, TVP18, ABF2, SNC2, PDR10, VPR1, SMF3, TEC1, RSB1, SLA1, PDR3, LDB7, STE50, RRT5, RPL2A, MXR2, LSB5, GRX1, MFG1, GYP7,
SCP160, PRY1, PCS60, OPT2, RTG1, HST1, CCC2, YOL019W-A, TOS7, KAP95, STU1, PPQ1, SAM35, KSP1, YDL012C, YDL009C, NRG1, GRX6, GIS3, YMR272W-B, FLC1, TBF1, NAN1, HHO1, YDL129W,
RPP1B, APT2, YFL066C, HXT7, HXT6, YHR173C, CTR2, LGE1, LEE1, YAP1802, MPC3, SNQ2, FAA4, YGR035W-A, YGR035C, CAX4, RFX1, VIK1, ECM27, YFR057W, NUP57, TAD3, NKP2, EST2, LSB1,
YPR203W, YHL050C, YFL065C, PIR1, LYS21, YMR046C, YMR045C, YBL005W-B, YBL005W-A, YTM1, VPH1, RPL6A, FSF1, YPR204W, YLL067C, YLL066C, YHR219W, PAU15, TAT1, ALG14, YOX1, LEU3, HMG2, HEM12, BAP3,
NMA111, NAF1, RBG1, FUN12, DMA2, SWC3, YAT1, YAR035C-A, SWH1, PRD1, MIC10, KRR1, FYV5, ADF1, ATF2, UBX2, TRM9, TAF11, CSR2, APL4, RPS3, RHO5, ICS2, AMN1, YJL077W-B,
YJL077W-A, PRY3, RNR3, RNR1, FIS1, EFM4, UTP6, RPS18A, HXT2, TRS120, SIZ1, ADE8, UBP10, SWT21, OPI3, NPA3, MOG1, SRO9, GFD2, SRL1, PAU16, ENV9, YJR029W, YGR027W-B, TDH2

Factor: INO80 (chromatin-remodeling ATPase INO80)
